# PD183280

Organism: Homo sapiens
Source: Probes & Drugs

Targets (4):
- ADORA1 (adenosine A1 receptor): cellular pActivity 6.0
- ADORA2A (adenosine A2a receptor): cellular pActivity 5.72
- ADORA2B (adenosine A2b receptor): cellular pActivity 6.07
- ADORA3 (adenosine A3 receptor): cellular pActivity 5.38
